Transcription factor: SAP30 (Sin3A associated protein 30) (part 4 of 4)
Species: Homo sapiens
Database: TFLink, small- and large-scale evidence

Targets, continued:
SLC25A28, SLC25A29, SLC25A3, SLC25A30, SLC25A32, SLC25A33, SLC25A35, SLC25A36, SLC25A38, SLC25A39, SLC25A4, SLC25A40, SLC25A42, SLC25A43, SLC25A44, SLC25A45, SLC25A46, SLC25A48, SLC25A5, SLC25A51, SLC25A53, SLC25A6, SLC26A1, SLC26A11, SLC26A2,
SLC26A4, SLC26A6, SLC27A1, SLC27A3, SLC27A4, SLC27A5, SLC27A6, SLC29A1, SLC29A2, SLC29A3, SLC2A1, SLC2A12, SLC2A13, SLC2A4, SLC2A4RG, SLC2A8, SLC2A9, SLC30A1, SLC30A10, SLC30A3, SLC30A5, SLC30A6, SLC30A7, SLC30A9, SLC31A1,
SLC31A2, SLC32A1, SLC33A1, SLC33A2, SLC34A2, SLC35A1, SLC35A2, SLC35A3, SLC35A4, SLC35A5, SLC35B1, SLC35B2, SLC35B3, SLC35B4, SLC35C1, SLC35D1, SLC35D2, SLC35D4, SLC35E1, SLC35E4, SLC35F1, SLC35F2, SLC35F5, SLC35F6, SLC35G2,
SLC35G6, SLC35H1, SLC36A4, SLC37A1, SLC37A2, SLC37A3, SLC38A1, SLC38A10, SLC38A12, SLC38A2, SLC38A4, SLC38A5, SLC38A6, SLC38A7, SLC38A8, SLC38A9, SLC39A1, SLC39A11, SLC39A13, SLC39A14, SLC39A3, SLC39A4, SLC39A6, SLC39A7, SLC39A8,
SLC39A9, SLC3A2, SLC40A1, SLC41A1, SLC41A2, SLC41A3, SLC43A1, SLC43A2, SLC43A3, SLC44A1, SLC44A3, SLC45A2, SLC45A3, SLC45A4, SLC46A1, SLC46A3, SLC47A2, SLC48A1, SLC49A3, SLC49A4, SLC4A1, SLC4A10, SLC4A11, SLC4A1AP, SLC4A2,
SLC4A5, SLC4A7, SLC4A8, SLC50A1, SLC51A, SLC52A2, SLC5A2, SLC5A3, SLC5A4, SLC5A6, SLC60A1, SLC60A2, SLC61A1, SLC66A1, SLC66A1LP, SLC66A2, SLC66A3, SLC67A1, SLC67A2, SLC6A1, SLC6A15, SLC6A2, SLC6A20, SLC6A3, SLC6A6,
SLC6A8, SLC6A9, SLC71A1, SLC71A3P, SLC75A1, SLC7A11, SLC7A13, SLC7A3, SLC7A6, SLC7A6OS, SLC7A7, SLC7A8, SLC8A2, SLC8A3, SLC8B1, SLC9A1, SLC9A5, SLC9A6, SLC9A8, SLC9B1, SLC9B2, SLC9D1, SLCO2A1, SLCO3A1, SLCO4A1,
SLCO4C1, SLCO5A1, SLF1, SLF2, SLFN12, SLFN13, SLFN5, SLFNL1, SLIRP, SLIRP-OT1, SLIT2, SLITRK1, SLITRK2, SLITRK4, SLITRK5, SLK, SLMAP, SLTM, SLU7, SLX4, SLX4IP, SLX9, SMAD1, SMAD2, SMAD3,
SMAD4, SMAD5, SMAD6, SMAD7, SMAGP, SMAP1, SMAP2, SMARCA1, SMARCA2, SMARCA4, SMARCA5, SMARCAD1, SMARCAL1, SMARCC1, SMARCC2, SMARCD1, SMARCD2, SMARCD3, SMARCE1, SMC1A, SMC1B, SMC2, SMC3, SMC4, SMC5,
SMC6, SMCHD1, SMCO4, SMCP, SMCR8, SMDT1, SMG1, SMG5, SMG6, SMG7, SMG8, SMG9, SMIM1, SMIM10, SMIM10L1, SMIM10L2A, SMIM10L2B, SMIM12, SMIM13, SMIM14, SMIM15, SMIM19, SMIM20, SMIM24, SMIM26,
SMIM30, SMIM43, SMIM5, SMIM7, SMIM8, SMIM9, SMKR1, SMLR1, SMNDC1, SMOX, SMPD1, SMPD2, SMPD3, SMPD4, SMPDL3A, SMPDL3B, SMTN, SMTNL1, SMU1, SMUG1, SMURF1, SMURF2, SMYD2, SMYD3, SMYD4,
SMYD5, SNAI1, SNAI2, SNAI3, SNAP23, SNAP25, SNAP29, SNAP47, SNAP91, SNAPC1, SNAPC2, SNAPC3, SNAPC4, SNAPC5, SNCA, SNCAIP, SNCB, SND1, SNED1, SNF8, SNIP1, SNPH, SNRK, SNRNP200, SNRNP25,
SNRNP40, SNRNP48, SNRNP70, SNRPA, SNRPA1, SNRPB, SNRPB2, SNRPC, SNRPD1, SNRPD2, SNRPD3, SNRPE, SNRPF, SNRPG, SNRPN, SNTA1, SNTB2, SNTG1, SNTG2, SNU13, SNUPN, SNURF, SNW1, SNX1, SNX11,
SNX12, SNX13, SNX14, SNX15, SNX16, SNX17, SNX18, SNX19, SNX21, SNX22, SNX25, SNX27, SNX29, SNX3, SNX30, SNX32, SNX33, SNX4, SNX5, SNX6, SNX7, SNX8, SNX9, SOAT1, SOBP,
SOCS1, SOCS2, SOCS3, SOCS4, SOCS5, SOCS6, SOCS7, SOD1, SOD2, SOHLH2, SON, SORBS1, SORBS2, SORBS3, SORCS1, SORCS3, SORD, SORT1, SOS1, SOS2, SOWAHB, SOWAHC, SOWAHD, SOX10, SOX11,
SOX12, SOX13, SOX14, SOX15, SOX18, SOX2, SOX21, SOX3, SOX5, SOX6, SOX7, SOX9, SP1, SP100, SP110, SP140L, SP2, SP3, SP4, SP6, SP7, SP8, SPA17, SPACA5, SPACA6,
SPACA9, SPAG1, SPAG16, SPAG17, SPAG4, SPAG5, SPAG7, SPAG8, SPAG9, SPAST, SPATA1, SPATA13, SPATA17, SPATA18, SPATA2, SPATA20, SPATA21, SPATA24, SPATA2L, SPATA3, SPATA32, SPATA33, SPATA4, SPATA6, SPATA7,
SPATC1L, SPATS2, SPATS2L, SPC24, SPC25, SPCS1, SPCS2, SPCS3, SPDEF, SPDL1, SPDYC, SPECC1, SPECC1L, SPEF1, SPEF2, SPEG, SPEM1, SPEN, SPESP1, SPG11, SPG21, SPG7, SPHK1, SPHK2, SPI1,
SPIB, SPICE1, SPIDR, SPIN1, SPIN2B, SPIN4, SPINDOC, SPINK9, SPINT1, SPINT2, SPIRE1, SPIRE2, SPMAP2L, SPMIP10, SPMIP4, SPMIP8, SPNS1, SPOCD1, SPOCK2, SPOCK3, SPON2, SPOP, SPOPL, SPOUT1, SPP2,
SPPL2A, SPPL2B, SPPL3, SPR, SPRED1, SPRED2, SPRED3, SPRING, SPRTN, SPRY1, SPRY2, SPRY3, SPRY4, SPRYD3, SPRYD4, SPRYD7, SPSB1, SPSB3, SPSB4, SPTAN1, SPTB, SPTBN1, SPTBN2, SPTBN4, SPTLC1,
SPTSSB, SPTY2D1, SPX, SQLE, SQSTM1, SRA1, SRC, SRCAP, SRCIN1, SRD5A1, SREBF1, SREBF2, SREK1, SREK1IP1, SRF, SRFBP1, SRGAP1, SRGAP2, SRGAP2C, SRGAP3, SRGN, SRM, SRP14, SRP19, SRP54,
SRP68, SRP72, SRP9, SRPK1, SRPK2, SRPRA, SRPRB, SRR, SRRD, SRRM1, SRRM2, SRRM3, SRRM4, SRRM5, SRRT, SRSF1, SRSF10, SRSF11, SRSF2, SRSF3, SRSF4, SRSF5, SRSF6, SRSF7, SRSF9,
SS18, SS18L1, SS18L2, SSB, SSBP1, SSBP2, SSBP3, SSBP4, SSC4D, SSH2, SSH3, SSNA1, SSPN, SSPOP, SSR1, SSR2, SSR3, SSR4, SST, SSTR2, SSTR3, SSU72, SSX2IP, ST13, ST18,
ST20, ST3GAL1, ST3GAL2, ST3GAL3, ST3GAL4, ST3GAL5, ST3GAL6, ST6GAL1, ST6GAL2, ST6GALNAC2, ST6GALNAC3, ST6GALNAC6, ST7, ST7L, ST8SIA1, ST8SIA2, ST8SIA4, ST8SIA5, ST8SIA6, STAB1, STAG2, STAG3, STAM, STAM2, STAMBP,
STAMBPL1, STAP2, STARD10, STARD13, STARD3, STARD4, STARD5, STARD6, STARD7, STARD9, STAT1, STAT2, STAT3, STAT4, STAT5A, STAT5B, STAT6, STAU1, STAU2, STC1, STC2, STEAP1, STEAP1B, STEAP2, STEAP3,
STEEP1, STIL, STIM1, STIM2, STIMATE-MUSTN1, STIP1, STK11, STK11IP, STK16, STK17B, STK24, STK25, STK26, STK3, STK32B, STK32C, STK33, STK35, STK36, STK38, STK38L, STK39, STK4, STK40, STKLD1,
STMN1, STMN2, STMN3, STMP1, STN1, STOM, STOML1, STOML2, STON1, STON2, STOX1, STPG1, STPG2, STPG4, STRA6, STRADA, STRADB, STRAP, STRBP, STRIP1, STRIP2, STRN, STRN3, STRN4, STT3A,
STT3B, STUB1, STUM, STX10, STX11, STX12, STX16, STX16-NPEPL1, STX17, STX18, STX1A, STX1B, STX2, STX3, STX4, STX5, STX6, STX7, STX8, STXBP1, STXBP3, STXBP4, STXBP5, STXBP5L, STXBP6,
STYK1, STYX, STYXL1, SUB1, SUCLA2, SUCLG1, SUCLG2, SUCO, SUDS3, SUFU, SUGCT, SUGP1, SUGP2, SUGT1, SULF1, SULF2, SULT4A1, SULT6B1, SUMF1, SUMF2, SUMO1, SUMO2, SUN1, SUN2, SUN3,
SUOX, SUPT16H, SUPT20H, SUPT3H, SUPT4H1, SUPT5H, SUPT6H, SUPT7L, SUPV3L1, SURF1, SURF2, SURF4, SURF6, SUSD1, SUSD4, SUSD6, SUV39H1, SUV39H2, SV2A, SV2B, SV2C, SVEP1, SVIL, SVIP, SVOP,
SVOPL, SWAP70, SWI5, SWSAP1, SWT1, SYAP1, SYBU, SYCE1L, SYCE2, SYCE3, SYCP2L, SYDE1, SYDE2, SYF2, SYK, SYMPK, SYN1, SYN2, SYN3, SYNC, SYNCRIP, SYNDIG1, SYNE1, SYNE2, SYNE4,
SYNGAP1, SYNGR2, SYNGR3, SYNGR4, SYNJ1, SYNJ2, SYNJ2BP, SYNJ2BP-COX16, SYNPO2, SYNPR, SYNRG, SYP, SYPL1, SYS1-DBNDD2, SYT1, SYT12, SYT14, SYT16, SYT3, SYT4, SYT5, SYT6, SYTL1, SYTL2, SYVN1,
SZRD1, SZT2, TAB1, TAB2, TAC1, TACC1, TACC3, TACO1, TACR1, TADA1, TADA2B, TADA3, TAF1, TAF10, TAF11, TAF12, TAF13, TAF15, TAF1A, TAF1C, TAF1D, TAF2, TAF3, TAF4, TAF5,
TAF5L, TAF6, TAF6L, TAF7, TAF8, TAF9, TAFA2, TAFAZZIN, TAGLN, TAGLN2, TAL1, TALDO1, TAMM41, TANC1, TANGO2, TANGO6, TANK, TAOK1, TAOK2, TAOK3, TAP1, TAP2, TAPBP, TAPBPL, TAPT1,
TARBP1, TARBP2, TARDBP, TARS1, TARS2, TAS1R1, TAS2R14, TAS2R3, TAS2R38, TASOR2, TASP1, TATDN1, TATDN3, TAX1BP3, TBC1D1, TBC1D10A, TBC1D10B, TBC1D12, TBC1D13, TBC1D14, TBC1D15, TBC1D16, TBC1D17, TBC1D19, TBC1D2,
TBC1D20, TBC1D22A, TBC1D23, TBC1D24, TBC1D25, TBC1D2B, TBC1D30, TBC1D31, TBC1D32, TBC1D4, TBC1D5, TBC1D7, TBC1D8, TBC1D8B, TBC1D9, TBC1D9B, TBCA, TBCB, TBCC, TBCCD1, TBCD, TBCE, TBCEL, TBCK, TBK1,
TBKBP1, TBL1X, TBL1XR1, TBL1Y, TBL2, TBL3, TBP, TBPL1, TBR1, TBX1, TBX10, TBX15, TBX18, TBX20, TBX21, TBX22, TBX3, TBX4, TBX6, TBXA2R, TBXAS1, TBXT, TCAF1, TCAIM, TCEA1,
TCEA2, TCEAL1, TCEAL3, TCEAL4, TCEAL9, TCEANC, TCEANC2, TCERG1, TCF12, TCF15, TCF19, TCF21, TCF25, TCF3, TCF4, TCF7, TCF7L2, TCFL5, TCHP, TCIRG1, TCN2, TCP1, TCP11L1, TCP11L2, TCTA,
TCTN1, TCTN2, TDG, TDH, TDP1, TDP2, TDRD3, TDRKH, TDRP, TEAD1, TEAD2, TEAD3, TEAD4, TEC, TECPR1, TECPR2, TECR, TEDC1, TEDC2, TEF, TEFM, TEK, TEKT1, TEKT2, TEKT3,
TEKTL1, TELO2, TEN1, TENM2, TENM3, TENT2, TENT4A, TENT4B, TENT5A, TENT5B, TENT5C, TENT5D, TEP1, TEPSIN, TERF1, TERF2, TERF2IP, TESC, TESK1, TESMIN, TET1, TET2, TET3, TEX10, TEX14,
TEX15, TEX2, TEX22, TEX26, TEX261, TEX264, TEX38, TEX9, TFAM, TFAP2A, TFAP2C, TFAP2E, TFAP4, TFB1M, TFB2M, TFCP2, TFDP1, TFDP2, TFE3, TFIP11, TFPI, TFPI2, TFPT, TFR2, TFRC,
TGDS, TGFB1, TGFB1I1, TGFB2, TGFB3, TGFBR1, TGFBR2, TGFBR3, TGFBRAP1, TGIF1, TGIF2, TGIF2-RAB5IF, TGM4, TGOLN2, TGS1, THADA, THAP1, THAP10, THAP11, THAP12, THAP2, THAP4, THAP5, THAP6, THAP7,
THAP8, THAP9, THBD, THBS1, THBS2, THBS3, THBS4, THEM4, THEM6, THG1L, THNSL1, THNSL2, THOC1, THOC2, THOC3, THOC5, THOC6, THOC7, THOP1, THPO, THRA, THRAP3, THRB, THSD4, THSD7A,
THSD7B, THSD8, THTPA, THUMPD1, THUMPD3, THY1, THYN1, TIA1, TIAL1, TIAM1, TIAM2, TICAM1, TICAM2, TICRR, TIGAR, TIGD1, TIGD2, TIGD3, TIGD4, TIGD5, TIGD6, TIGD7, TIGIT, TIMELESS, TIMM10,
TIMM10B, TIMM13, TIMM17A, TIMM17B, TIMM21, TIMM22, TIMM23, TIMM23B, TIMM29, TIMM44, TIMM50, TIMM8A, TIMM8B, TIMM9, TIMMDC1, TIMP1, TINF2, TIPARP, TIPE1, TIPIN, TIPRL, TIRAP, TJAP1, TJP1, TJP2,
TJP3, TK1, TK2, TKFC, TKT, TLCD1, TLCD2, TLCD3B, TLCD4, TLCD4-RWDD3, TLCD5, TLE1, TLE2, TLE3, TLE4, TLE5, TLE6, TLK1, TLK2, TLL1, TLN1, TLN2, TLNRD1, TLR5, TM2D1,
TM2D2, TM2D3, TM4SF19, TM4SF4, TM7SF2, TM7SF3, TM9SF1, TM9SF2, TM9SF3, TM9SF4, TMA16, TMA7, TMBIM4, TMBIM6, TMC4, TMC6, TMC8, TMCC1, TMCC2, TMCO1, TMED1, TMED10, TMED2, TMED3, TMED4,
TMED5, TMED7, TMED8, TMED9, TMEFF2, TMEM100, TMEM102, TMEM106A, TMEM106B, TMEM106C, TMEM107, TMEM109, TMEM11, TMEM114, TMEM115, TMEM116, TMEM117, TMEM120A, TMEM120B, TMEM121, TMEM121B, TMEM123, TMEM125, TMEM126A, TMEM126B,
TMEM127, TMEM128, TMEM129, TMEM131, TMEM131L, TMEM132A, TMEM132B, TMEM132E, TMEM134, TMEM135, TMEM138, TMEM139, TMEM140, TMEM141, TMEM143, TMEM144, TMEM145, TMEM147, TMEM14A, TMEM14B, TMEM14C, TMEM150A, TMEM150C, TMEM151A, TMEM151B,
TMEM158, TMEM161A, TMEM161B, TMEM164, TMEM165, TMEM167A, TMEM167B, TMEM168, TMEM169, TMEM170A, TMEM170B, TMEM175, TMEM177, TMEM178A, TMEM178B, TMEM179, TMEM179B, TMEM18, TMEM181, TMEM182, TMEM183A, TMEM184A, TMEM184C, TMEM185A, TMEM185B,
TMEM186, TMEM187, TMEM190, TMEM191C, TMEM192, TMEM196, TMEM198, TMEM200A, TMEM200B, TMEM200C, TMEM201, TMEM203, TMEM205, TMEM208, TMEM209, TMEM214, TMEM217, TMEM218, TMEM219, TMEM222, TMEM223, TMEM229B, TMEM230, TMEM231, TMEM232,
TMEM234, TMEM237, TMEM238, TMEM242, TMEM243, TMEM248, TMEM25, TMEM250, TMEM253, TMEM254, TMEM255A, TMEM255B, TMEM256, TMEM256-PLSCR3, TMEM258, TMEM259, TMEM26, TMEM263, TMEM266, TMEM267, TMEM268, TMEM271, TMEM33, TMEM35B, TMEM38A,
TMEM38B, TMEM39A, TMEM39B, TMEM41A, TMEM41B, TMEM43, TMEM44, TMEM45A, TMEM50A, TMEM50B, TMEM51, TMEM52, TMEM53, TMEM59, TMEM59L, TMEM60, TMEM62, TMEM63A, TMEM63B, TMEM64, TMEM65, TMEM67, TMEM68, TMEM69, TMEM70,
TMEM74B, TMEM79, TMEM80, TMEM82, TMEM87A, TMEM87B, TMEM8B, TMEM9, TMEM91, TMEM92, TMEM94, TMEM97, TMEM9B, TMF1, TMIE, TMOD2, TMOD3, TMPO, TMPPE, TMPRSS2, TMSB10, TMSB15A, TMSB15B, TMSB4X, TMT1A,
TMTC1, TMTC2, TMTC3, TMTC4, TMUB1, TMUB2, TMX1, TMX2, TMX3, TMX4, TNC, TNFAIP1, TNFAIP2, TNFAIP3, TNFAIP8, TNFRSF10A, TNFRSF10B, TNFRSF10C, TNFRSF10D, TNFRSF12A, TNFRSF14, TNFRSF19, TNFRSF1A, TNFRSF1B, TNFRSF21,
TNFRSF8, TNFSF10, TNFSF12, TNFSF13, TNFSF13B, TNFSF4, TNFSF9, TNIK, TNIP1, TNIP2, TNK2, TNKS, TNNC1, TNNC2, TNNI3, TNNI3K, TNNT1, TNNT2, TNPO1, TNPO2, TNPO3, TNRC18, TNRC6A, TNRC6B, TNRC6C,
TNS1, TNS2, TOB1, TOB2, TOE1, TOGARAM1, TOGARAM2, TOLLIP, TOM1, TOM1L1, TOM1L2, TOMM20, TOMM22, TOMM34, TOMM40, TOMM40L, TOMM5, TOMM6, TOMM7, TOMM70, TONSL, TOP1, TOP1MT, TOP2A, TOP2B,
TOP3A, TOP3B, TOP6BL, TOPBP1, TOPORS, TOR1A, TOR1AIP1, TOR1AIP2, TOR1B, TOR2A, TOR3A, TOR4A, TOX, TOX2, TOX3, TOX4, TP53, TP53BP1, TP53BP2, TP53I11, TP53I13, TP53I3, TP53INP1, TP53INP2, TP53RK,
TP73, TPBG, TPBGL, TPCN1, TPD52, TPD52L1, TPD52L2, TPGS1, TPGS2, TPH2, TPI1, TPK1, TPM1, TPM2, TPM3, TPMT, TPO, TPP1, TPP2, TPPP3, TPR, TPRA1, TPRG1L, TPRKB, TPRN,
TPRX1, TPST1, TPT1, TPX2, TRA2A, TRA2B, TRABD, TRABD2A, TRABD2B, TRADD, TRAF2, TRAF3IP2, TRAF3IP3, TRAF4, TRAF5, TRAF6, TRAF7, TRAFD1, TRAIP, TRAJ27, TRAJ28, TRAK1, TRAK2, TRAM1, TRAM2,
TRANK1, TRAP1, TRAPPC1, TRAPPC10, TRAPPC11, TRAPPC12, TRAPPC13, TRAPPC14, TRAPPC2, TRAPPC2B, TRAPPC2L, TRAPPC3, TRAPPC4, TRAPPC5, TRAPPC6A, TRAPPC6B, TRAPPC8, TRAPPC9, TRBC2, TRBV25-1, TRBV5-6, TRDMT1, TRERF1, TREX1, TREX2,
TRHDE, TRIAP1, TRIB1, TRIB2, TRIB3, TRIL, TRIM11, TRIM14, TRIM15, TRIM16, TRIM2, TRIM21, TRIM22, TRIM23, TRIM24, TRIM25, TRIM27, TRIM28, TRIM3, TRIM32, TRIM33, TRIM34, TRIM35, TRIM36, TRIM37,
TRIM38, TRIM39, TRIM4, TRIM40, TRIM41, TRIM44, TRIM45, TRIM46, TRIM47, TRIM52, TRIM56, TRIM59, TRIM6, TRIM6-TRIM34, TRIM62, TRIM65, TRIM66, TRIM67, TRIM69, TRIM7, TRIM71, TRIM8, TRIOBP, TRIP10, TRIP11,
TRIP12, TRIP13, TRIP4, TRIP6, TRIQK, TRIR, TRIT1, TRMO, TRMT1, TRMT10A, TRMT10B, TRMT10C, TRMT11, TRMT112, TRMT13, TRMT1L, TRMT2A, TRMT44, TRMT5, TRMT6, TRMT61A, TRMT61B, TRMU, TRNAU1AP, TRNT1,
TRO, TROAP, TRPA1, TRPC1, TRPC3, TRPC4, TRPC4AP, TRPC5, TRPC6, TRPC7, TRPM2, TRPM3, TRPM4, TRPM6, TRPM7, TRPS1, TRPT1, TRPV2, TRRAP, TRUB1, TRUB2, TSACC, TSC1, TSC2, TSC22D1,
TSC22D2, TSC22D4, TSEN15, TSEN2, TSEN34, TSEN54, TSFM, TSG101, TSGA10, TSGA10IP, TSHZ1, TSHZ2, TSHZ3, TSKU, TSLIG1, TSLIG2, TSLIG3A, TSLIG3B, TSLIG3C, TSLP, TSN, TSNARE1, TSNAX, TSNAX-DISC1, TSNAXIP1,
TSPAN10, TSPAN12, TSPAN13, TSPAN14, TSPAN17, TSPAN18, TSPAN19, TSPAN2, TSPAN3, TSPAN31, TSPAN32, TSPAN33, TSPAN4, TSPAN5, TSPAN8, TSPAN9, TSPEAR, TSPO, TSPOAP1, TSPYL1, TSPYL2, TSPYL4, TSR1, TSR2, TSR3,
TSSC4, TSSK3, TSSK6, TST, TSTD1, TSTD2, TTBK1, TTBK2, TTC1, TTC12, TTC13, TTC14, TTC16, TTC17, TTC19, TTC21A, TTC21B, TTC22, TTC23, TTC23L, TTC27, TTC28, TTC29, TTC3, TTC31,
TTC32, TTC38, TTC39A, TTC4, TTC5, TTC7A, TTC8, TTC9, TTC9C, TTF1, TTF2, TTI1, TTI2, TTK, TTL, TTLL1, TTLL10, TTLL11, TTLL12, TTLL13, TTLL3, TTLL4, TTLL5, TTLL6, TTLL7,
TTLL9, TTN, TTPAL, TTYH2, TTYH3, TUB, TUBA1A, TUBA1B, TUBA1C, TUBA4A, TUBA4B, TUBA8, TUBB, TUBB2A, TUBB2B, TUBB3, TUBB4B, TUBB6, TUBD1, TUBE1, TUBG1, TUBG2, TUBGCP3, TUBGCP4, TUBGCP5,
TUBGCP6, TUFM, TUFT1, TULP1, TULP2, TULP3, TULP4, TUSC2, TUT1, TUT4, TUT7, TVP23A, TWF1, TWF2, TWIST1, TWNK, TWSG1, TXLNA, TXLNG, TXN, TXN2, TXNDC11, TXNDC12, TXNDC15, TXNDC16,
TXNDC17, TXNDC5, TXNDC9, TXNIP, TXNL1, TXNL4A, TXNL4B, TXNRD1, TXNRD2, TYK2, TYMS, TYRO3, TYW1, TYW1B, TYW2, TYW3, TYW5, TZMP1, U2AF1L4, U2AF2, U2SURP, UACA, UAP1, UBA1, UBA2,
UBA5, UBA52, UBA6, UBAC1, UBAC2, UBALD1, UBALD2, UBAP1, UBAP1L, UBAP2, UBAP2L, UBASH3A, UBASH3B, UBB, UBC, UBE2A, UBE2B, UBE2C, UBE2D2, UBE2D3, UBE2D4, UBE2E1, UBE2E2, UBE2E3, UBE2F,
UBE2F-SCLY, UBE2G1, UBE2G2, UBE2H, UBE2I, UBE2J1, UBE2J2, UBE2K, UBE2L5, UBE2L6, UBE2M, UBE2N, UBE2O, UBE2Q1, UBE2Q2, UBE2R2, UBE2S, UBE2T, UBE2V1, UBE2V2, UBE2W, UBE2Z, UBE3A, UBE3B, UBE3D,
UBE4A, UBE4B, UBFD1, UBIAD1, UBL3, UBL4A, UBL5, UBL7, UBLCP1, UBN1, UBN2, UBOX5, UBP1, UBQLN1, UBQLN4, UBR1, UBR2, UBR3, UBR4, UBR5, UBR7, UBTD1, UBTD2, UBTF, UBXN1,
UBXN10, UBXN11, UBXN2A, UBXN4, UBXN6, UBXN7, UBXN8, UCHL1, UCHL3, UCHL5, UCK1, UCKL1, UCN, UCP1, UCP2, UEVLD, UFC1, UFD1, UFL1, UFM1, UFSP1, UFSP2, UGCG, UGDH, UGGT1,
UGGT2, UGP2, UGT3A1, UGT8, UHMK1, UHRF1, UHRF2, UIMC1, ULBP1, ULBP2, ULBP3, ULK1, ULK2, ULK3, ULK4, UMAD1, UMODL1, UNC119, UNC119B, UNC13A, UNC13C, UNC13D, UNC45A, UNC50, UNC5B,
UNC5C, UNC5D, UNC79, UNC80, UNC93B1, UNG, UNK, UNKL, UPF1, UPF2, UPF3B, UPK1B, UPK2, UPK3B, UPK3BL1, UPP1, UPP2, UPRT, UQCC1, UQCC2, UQCC3, UQCC4, UQCC5, UQCC6, UQCR10,
UQCR11, UQCRC2, UQCRH, UQCRQ, URB1, URB2, URGCP, URGCP-MRPS24, URM1, UROD, UROS, USB1, USE1, USF1, USF2, USF3, USH1G, USO1, USP1, USP10, USP11, USP12, USP13, USP14, USP15,
USP16, USP19, USP2, USP20, USP21, USP22, USP24, USP25, USP27X, USP28, USP3, USP30, USP31, USP32, USP33, USP34, USP35, USP36, USP37, USP38, USP39, USP4, USP40, USP42, USP43,
USP44, USP45, USP47, USP48, USP49, USP5, USP51, USP53, USP54, USP6NL, USP7, USP8, USP9X, USPL1, UST, UTP11, UTP14A, UTP15, UTP18, UTP20, UTP23, UTP25, UTP3, UTP4, UTP6,
UTRN, UTS2B, UTY, UVRAG, UVSSA, UXS1, UXT, VAC14, VAMP1, VAMP2, VAMP3, VAMP4, VAMP7, VAMP8, VANGL1, VANGL2, VAPA, VARS1, VARS2, VASH2, VASN, VASP, VAT1, VAV1, VAV2,
VAV3, VAX1, VAX2, VCAN, VCF1, VCF2, VCL, VCP, VCPIP1, VCPKMT, VDAC1, VDAC2, VDAC3, VDR, VEGFA, VEGFB, VEPH1, VEZF1, VEZT, VGF, VGLL2, VGLL3, VGLL4, VHL, VILL,
VIM, VIPAS39, VIPR1, VIRMA, VKORC1, VKORC1L1, VLDLR, VMA12, VMA22, VMAC, VMP1, VOPP1, VPS11, VPS13A, VPS13B, VPS13C, VPS13D, VPS16, VPS18, VPS25, VPS26A, VPS26B, VPS26C, VPS28, VPS29,
VPS33A, VPS33B, VPS35, VPS35L, VPS36, VPS37A, VPS37B, VPS37C, VPS37D, VPS39, VPS41, VPS45, VPS4A, VPS4B, VPS50, VPS51, VPS52, VPS53, VPS54, VPS8, VPS9D1, VRK1, VRK2, VRK3, VRTN,
VSIG10, VSIG10L, VSIG8, VSIR, VSNL1, VSTM2A, VSTM2B, VSTM2L, VSTM4, VTA1, VTI1A, VTI1B, VTN, VWA1, VWA3A, VWA3B, VWA5A, VWA5B2, VWA7, VWA8, VWC2, VWC2L, VWDE, WAC, WAPL,
WARS1, WARS2, WAS, WASF1, WASF2, WASHC2A, WASHC2C, WASHC5, WASL, WBP1, WBP11, WBP1L, WBP2, WBP4, WDCP, WDFY1, WDFY2, WDFY3, WDHD1, WDPCP, WDR1, WDR11, WDR12, WDR13, WDR17,
WDR18, WDR19, WDR20, WDR24, WDR25, WDR26, WDR27, WDR3, WDR31, WDR33, WDR35, WDR36, WDR37, WDR38, WDR4, WDR41, WDR43, WDR44, WDR45, WDR45B, WDR46, WDR47, WDR48, WDR5, WDR53,
WDR54, WDR55, WDR59, WDR5B, WDR6, WDR62, WDR7, WDR70, WDR73, WDR74, WDR75, WDR77, WDR81, WDR82, WDR83, WDR83OS, WDR86, WDR87, WDR89, WDR90, WDR91, WDR93, WDR97, WDSUB1, WDTC1,
WEE1, WFDC3, WFIKKN1, WFS1, WHAMM, WHR1, WHRN, WIF1, WIPF1, WIPF2, WIPF3, WIPI1, WIPI2, WIZ, WLS, WNK1, WNK2, WNK3, WNT10B, WNT11, WNT2, WNT2B, WNT3, WNT3A, WNT5B,
WNT6, WNT7A, WNT7B, WNT9A, WNT9B, WRAP53, WRAP73, WRN, WRNIP1, WSB2, WSCD1, WSCD2, WT1, WTAP, WTIP, WWC1, WWC2, WWC3, WWOX, WWP2, WWTR1, XAB2, XBP1, XIAP, XKR4,
XKR6, XKR7, XKR9, XKRX, XPC, XPNPEP1, XPNPEP3, XPO1, XPO5, XPO6, XPO7, XPOT, XRCC1, XRCC2, XRCC3, XRCC4, XRCC5, XRCC6, XRN2, XRRA1, XTBD1, XXYLT1, XYLB, XYLT1, XYLT2,
YAE1, YAF2, YAP1, YARS1, YARS2, YBEY, YBX1, YBX2, YBX3, YDJC, YEATS2, YES1, YIF1A, YIF1B, YIPF1, YIPF2, YIPF3, YIPF4, YIPF5, YIPF6, YIPF7, YJU2, YJU2B, YKT6, YLPM1,
YME1L1, YOD1, YPEL1, YPEL2, YPEL3, YPEL5, YRDC, YTHDC1, YTHDC2, YTHDF1, YTHDF2, YTHDF3, YWHAB, YWHAE, YWHAH, YWHAQ, YWHAZ, YY1, YY1AP1, ZACN, ZAR1, ZAR1L, ZBBX, ZBED11, ZBED3,
ZBED4, ZBED5, ZBED6, ZBED8, ZBED8L, ZBTB1, ZBTB10, ZBTB11, ZBTB14, ZBTB16, ZBTB17, ZBTB18, ZBTB2, ZBTB20, ZBTB21, ZBTB22, ZBTB24, ZBTB25, ZBTB26, ZBTB3, ZBTB32, ZBTB33, ZBTB34, ZBTB35, ZBTB37,
ZBTB38, ZBTB39, ZBTB4, ZBTB40, ZBTB41, ZBTB42, ZBTB43, ZBTB45, ZBTB46, ZBTB48, ZBTB49, ZBTB5, ZBTB6, ZBTB7A, ZBTB7B, ZBTB7C, ZBTB8A, ZBTB8B, ZBTB9, ZC2HC1A, ZC2HC1C, ZC3H10, ZC3H11A, ZC3H11D, ZC3H12A,
ZC3H12D, ZC3H13, ZC3H14, ZC3H15, ZC3H18, ZC3H3, ZC3H4, ZC3H6, ZC3H7A, ZC3H7B, ZC3H8, ZC3HAV1, ZC3HC1, ZC4H2, ZCCHC14, ZCCHC17, ZCCHC2, ZCCHC24, ZCCHC4, ZCCHC7, ZCCHC8, ZCCHC9, ZCRB1, ZCWPW1, ZCWPW2,
ZDHHC1, ZDHHC12, ZDHHC14, ZDHHC15, ZDHHC16, ZDHHC17, ZDHHC18, ZDHHC22, ZDHHC23, ZDHHC24, ZDHHC3, ZDHHC4, ZDHHC5, ZDHHC6, ZDHHC7, ZDHHC8, ZDHHC9, ZEB1, ZEB2, ZER1, ZFAND1, ZFAND2A, ZFAND2B, ZFAND3, ZFAND4,
ZFAND5, ZFAND6, ZFAT, ZFC3H1, ZFHX2, ZFHX3, ZFHX4, ZFP1, ZFP28, ZFP30, ZFP36, ZFP36L1, ZFP36L2, ZFP37, ZFP41, ZFP42, ZFP62, ZFP64, ZFP69, ZFP69B, ZFP82, ZFP90, ZFP91, ZFP91-CNTF, ZFPL1,
ZFPM1, ZFPM2, ZFR, ZFTA, ZFTRAF1, ZFX, ZFY, ZFYVE1, ZFYVE16, ZFYVE19, ZFYVE21, ZFYVE26, ZFYVE28, ZFYVE9, ZGPAT, ZGRF1, ZHX1, ZHX1-C8orf76, ZHX2, ZHX3, ZIC1, ZIC2, ZIC3, ZIC4, ZIC5,
ZIK1, ZKSCAN1, ZKSCAN2, ZKSCAN3, ZKSCAN4, ZKSCAN5, ZKSCAN7, ZKSCAN8, ZMAT2, ZMAT3, ZMAT5, ZMIZ1, ZMIZ2, ZMPSTE24, ZMYM1, ZMYM2, ZMYM3, ZMYM4, ZMYM5, ZMYM6, ZMYND10, ZMYND11, ZMYND12, ZMYND15, ZMYND19,
ZMYND8, ZNF10, ZNF100, ZNF101, ZNF106, ZNF107, ZNF114, ZNF117, ZNF12, ZNF121, ZNF132, ZNF133, ZNF134, ZNF136, ZNF138, ZNF14, ZNF140, ZNF141, ZNF142, ZNF143, ZNF146, ZNF148, ZNF154, ZNF155, ZNF16,
ZNF160, ZNF165, ZNF169, ZNF17, ZNF174, ZNF175, ZNF177, ZNF18, ZNF180, ZNF181, ZNF182, ZNF184, ZNF189, ZNF19, ZNF195, ZNF197, ZNF2, ZNF20, ZNF200, ZNF202, ZNF205, ZNF207, ZNF211, ZNF212, ZNF213,
ZNF214, ZNF215, ZNF217, ZNF219, ZNF221, ZNF222, ZNF224, ZNF225, ZNF226, ZNF227, ZNF229, ZNF23, ZNF230, ZNF232, ZNF233, ZNF234, ZNF235, ZNF236, ZNF239, ZNF24, ZNF248, ZNF250, ZNF251, ZNF253, ZNF254,
ZNF256, ZNF257, ZNF26, ZNF260, ZNF263, ZNF264, ZNF266, ZNF267, ZNF268, ZNF273, ZNF274, ZNF275, ZNF276, ZNF277, ZNF28, ZNF280B, ZNF280D, ZNF281, ZNF282, ZNF283, ZNF284, ZNF286B, ZNF292, ZNF296, ZNF3,
ZNF30, ZNF300, ZNF302, ZNF304, ZNF311, ZNF316, ZNF317, ZNF319, ZNF32, ZNF320, ZNF321P, ZNF322, ZNF324, ZNF324B, ZNF326, ZNF329, ZNF331, ZNF335, ZNF33A, ZNF33B, ZNF34, ZNF343, ZNF345, ZNF346, ZNF347,
ZNF35, ZNF350, ZNF354A, ZNF354B, ZNF362, ZNF367, ZNF383, ZNF384, ZNF385A, ZNF385B, ZNF385C, ZNF385D, ZNF391, ZNF394, ZNF395, ZNF396, ZNF397, ZNF398, ZNF404, ZNF407, ZNF408, ZNF41, ZNF416, ZNF417, ZNF418,
ZNF419, ZNF420, ZNF423, ZNF425, ZNF426, ZNF428, ZNF429, ZNF43, ZNF430, ZNF431, ZNF432, ZNF433, ZNF436, ZNF438, ZNF44, ZNF440, ZNF441, ZNF442, ZNF443, ZNF444, ZNF445, ZNF446, ZNF449, ZNF45, ZNF451,
ZNF454, ZNF460, ZNF461, ZNF462, ZNF467, ZNF468, ZNF470, ZNF471, ZNF473, ZNF48, ZNF480, ZNF484, ZNF485, ZNF486, ZNF487, ZNF488, ZNF490, ZNF491, ZNF493, ZNF496, ZNF497, ZNF500, ZNF501, ZNF503, ZNF506,
ZNF507, ZNF510, ZNF511, ZNF511-PRAP1, ZNF512, ZNF512B, ZNF513, ZNF514, ZNF516, ZNF517, ZNF518A, ZNF521, ZNF524, ZNF525, ZNF526, ZNF527, ZNF528, ZNF529, ZNF530, ZNF540, ZNF543, ZNF544, ZNF546, ZNF547, ZNF548,
ZNF549, ZNF550, ZNF551, ZNF552, ZNF555, ZNF557, ZNF558, ZNF559, ZNF561, ZNF562, ZNF563, ZNF564, ZNF565, ZNF566, ZNF567, ZNF568, ZNF569, ZNF57, ZNF570, ZNF571, ZNF573, ZNF574, ZNF575, ZNF576, ZNF577,
ZNF579, ZNF580, ZNF581, ZNF582, ZNF583, ZNF584, ZNF585A, ZNF585B, ZNF586, ZNF587, ZNF587B, ZNF589, ZNF592, ZNF593, ZNF594, ZNF595, ZNF597, ZNF598, ZNF599, ZNF600, ZNF605, ZNF606, ZNF607, ZNF608, ZNF610,
ZNF611, ZNF613, ZNF614, ZNF615, ZNF616, ZNF619, ZNF620, ZNF621, ZNF622, ZNF623, ZNF625, ZNF625-ZNF20, ZNF626, ZNF627, ZNF628, ZNF629, ZNF630, ZNF638, ZNF639, ZNF641, ZNF644, ZNF646, ZNF649, ZNF652, ZNF653,
ZNF654, ZNF655, ZNF66, ZNF664, ZNF665, ZNF667, ZNF668, ZNF669, ZNF670, ZNF670-ZNF695, ZNF671, ZNF672, ZNF674, ZNF675, ZNF677, ZNF678, ZNF680, ZNF681, ZNF682, ZNF684, ZNF687, ZNF688, ZNF689, ZNF69, ZNF691,
ZNF692, ZNF695, ZNF696, ZNF697, ZNF699, ZNF7, ZNF70, ZNF700, ZNF701, ZNF703, ZNF704, ZNF706, ZNF707, ZNF708, ZNF709, ZNF710, ZNF713, ZNF714, ZNF718, ZNF721, ZNF724, ZNF726, ZNF730, ZNF732, ZNF736,
ZNF737, ZNF74, ZNF740, ZNF746, ZNF747, ZNF749, ZNF75A, ZNF75D, ZNF76, ZNF761, ZNF763, ZNF764, ZNF765, ZNF766, ZNF768, ZNF77, ZNF770, ZNF771, ZNF772, ZNF774, ZNF775, ZNF776, ZNF777, ZNF778, ZNF780A,
ZNF780B, ZNF781, ZNF782, ZNF783, ZNF784, ZNF785, ZNF786, ZNF787, ZNF788P, ZNF789, ZNF79, ZNF790, ZNF791, ZNF792, ZNF793, ZNF799, ZNF8, ZNF800, ZNF804B, ZNF805, ZNF808, ZNF81, ZNF813, ZNF814, ZNF816,
ZNF821, ZNF823, ZNF827, ZNF829, ZNF83, ZNF830, ZNF831, ZNF836, ZNF837, ZNF839, ZNF84, ZNF841, ZNF843, ZNF844, ZNF845, ZNF846, ZNF85, ZNF850, ZNF852, ZNF860, ZNF862, ZNF865, ZNF875, ZNF878, ZNF880,
ZNF891, ZNF90, ZNF92, ZNF93, ZNFX1, ZNHIT1, ZNHIT2, ZNHIT3, ZNHIT6, ZNRD2, ZNRF1, ZNRF2, ZNRF3, ZP1, ZP3, ZPBP, ZPR1, ZRANB2, ZRANB3, ZRSR2, ZSCAN10, ZSCAN12, ZSCAN16, ZSCAN18, ZSCAN2,
ZSCAN21, ZSCAN22, ZSCAN23, ZSCAN25, ZSCAN26, ZSCAN29, ZSCAN30, ZSCAN31, ZSCAN32, ZSCAN4, ZSCAN5A, ZSWIM1, ZSWIM2, ZSWIM3, ZSWIM4, ZSWIM5, ZSWIM6, ZSWIM7, ZSWIM8, ZSWIM9, ZUP1, ZWILCH, ZWINT, ZXDC, ZYG11A,
ZYX, ZZEF1, ZZZ3
